# RCCFG2

Organism: Homo sapiens
Source: Harmonizome dataset DepMap CRISPR Gene Dependency
Set type: cell line
Association: gene-cell line associations by sensitivity of cell line to gene knockdown
Measurement: relative cell proliferation

Renal Clear Cell Carcinoma cell line (Cancer Dependency Map)

Genes (1288):
PARVB, SMYD3, FCHSD1, ANO3, CD86, GNAI1, SCRN3, CD48, CD209, ENOX1, ACSM1, RPS6KA6, UBLCP1, PIP5K1B, ZNF366, MUCL3, ADGRL4, TAS2R30, MLYCD, DPPA4, FAM209B, MATN2, CLEC12B, IFI44, IL21,
GLYR1, GRM5, SULT1C3, CTXN2, UBE2U, ORM1, IL37, MFAP3L, RNASE6, ZNF2, STARD4, BCL7C, IFIT1B, CSN1S1, UBE2D1, NEXMIF, GLOD4, ITIH2, CTNNA2, KCTD18, GRIK2, PLCZ1, TIGD2, ARID4A, KCTD20,
ELF1, CPXCR1, CH25H, CTAGE1, IAPP, PRKCQ, CPO, ZNF528, EPHX4, APMAP, ZDHHC15, GLYATL1, ABCA1, KIF21A, TSTD2, ATP6V0D2, TFCP2, TDRD10, APBB3, C1orf141, HSF2, ZNF675, CNR1, MZB1, CLEC4E,
HMGCLL1, NPAS2, DEFB124, LYSMD3, RBM45, POU3F3, FEZ1, CADM2, SLC22A10, MTUS2, SLPI, CEP104, ANKRD18A, INSRR, ZNF791, IFTAP, SH3GLB1, KCNH7, ERLN, DENND5B, RNF141, FKBP15, MAGI3, ADAM28, ADAM30,
MLC1, IQCK, FBXO39, CUL5, GNB2, AGMO, PRPH, KRT40, HHLA2, AMER3, PCDH15, OSBPL3, SIK2, RGS7BP, PWWP3B, FMNL3, GHDC, GSTM2, RHOG, DAPL1, SLCO4C1, ZNF529, MTMR14, MOV10, PIK3CB,
VNN1, GPALPP1, DDHD1, CETN2, CYP24A1, ZNF766, SEC22A, CILP, ZFP28, EHD3, PMP2, CYP39A1, A1CF, CHD2, SFTPD, STX17, CYP4B1, PZP, XKR3, SPATA31E1, UBXN2A, CNGB3, CACNG6, ZNF280D, CD300LF,
KLK3, RGL4, EFNB3, ATG4C, GALNT15, ACAD11, FCRL1, ZKSCAN2, FRS3, CSGALNACT2, IL1RN, KHDC3L, LHFPL4, EBLN1, ADRA2B, CNTNAP4, IL1RAPL1, EPAS1, OGFRL1, LEPROT, SPTB, DEFB119, CD5L, ACP6, G2E3,
TTC21A, ZNF512, DHX57, SAMD3, ZNF778, CA1, LIN7A, KIFC3, CDCA7L, ATG4A, ATP2C2, ALDH9A1, CD96, IZUMO1, LRRC30, L3MBTL3, SPINT4, ST6GALNAC5, H4C6, TAS2R20, ZNF845, PLAG1, CADM3, DNPH1, EFCC1,
MYH4, CNGA1, FRRS1L, ARNT, SPMIP8, BBS7, PSME3IP1, SSX7, ABCA6, TDRD6, MATCAP2, CEACAM6, CSN3, MRGPRX3, MS4A7, EMP3, PRSS16, MAP3K3, IL23R, CDK14, SRGN, GKN2, RFX8, GSKIP, COL21A1,
DNAAF1, RAD9B, KLHDC4, FLRT3, CD84, PRKAR2B, ALOX5, MAGI2, MCIDAS, GALNT18, CACNA1E, TMEM31, CHRNA5, ARAP2, IMPG1, KCNC1, DNTT, FNBP1L, NXNL1, DZIP1L, UPP2, SP4, FZD2, LRCH2, VANGL2,
HEXA, CDCA2, CTSK, DAZL, H4C4, YTHDC2, ARRDC4, ATP8A2, CCDC158, MMP8, GKN1, LAMTOR5, SEC14L2, KRT74, ZFP42, HSD17B6, GLIPR1L2, TMCC3, ANXA5, NOVA2, ZNF772, RORC, NXPH1, ABCA4, NECTIN4,
TSGA10, PNPLA7, MFGE8, VAMP2, H4C2, LANCL3, NMS, ESYT1, SMYD1, HPCAL4, GPLD1, SPIN4, CRISP3, FSD1L, SLFN12, TAL1, SLC2A3, YIPF5, MGAT4A, RALB, C17orf75, RAD54B, FRY, POLR1D, IGFL4,
ZNF430, ENOX2, BCL10, CKLF, KLHL15, CPB2, DBX2, ZNF808, PAX8, CBLN4, PKN1, BZW1, RAPGEF1, SYDE1, EXD2, RPGRIP1L, LGALS14, UGT1A9, GPR171, KLHL14, KRT39, SPANXN2, SLC38A8, MTA3, MAT1A,
RBP3, WFDC10A, MUC21, DEFB136, RBM20, PCDHGA6, FRS2, CTXN3, ACER2, BTBD1, ZNF200, DRC8, PTH, RNASEL, BFAR, MAGEB5, RPL39L, GUCY2F, MMP10, PRR23C, DBNDD2, DOCK11, CDK20, ANKS4B, CYTH1,
ARMH1, APTX, INHBB, TPCN1, AP3D1, ZFP2, CFAP47, CEP63, PMM1, CYP4A22, MRM1, NIT2, COL3A1, APCS, APBA1, ZSWIM2, SPDYA, CLEC9A, TAFA3, CYP2A6, DYRK2, SMARCC2, KLHDC10, CYP8B1, SIAH1,
MDGA2, KLC1, CDH5, TNFSF14, PPP2CB, CXorf58, TERB2, ITPRID2, PRMT3, TLE5, DEFB118, PLD5, AGBL1, NCK1, CNTROB, SLC44A1, BRWD3, DEFB1, ELAVL2, PIK3R2, C1orf115, CLTCL1, ITGAX, POGLUT2, GPR142,
KLRC1, TRIM72, PEAR1, CTH, FOXL2NB, CST11, ESD, MSH4, ANKRD13C, NMRK1, SEC22C, RBBP9, DCAF4L2, SYN1, ZNF813, FBXO25, IL17RE, DYDC2, ANKRD28, CACNA1F, PRKAR1A, BCORL1, ZNF77, CKAP2, ZNF320,
ANKRD50, KIR2DL1, XKR9, AFAP1, NCLN, ZNF140, ZNF534, ME1, ZSCAN23, SLC31A2, TMPRSS6, CHL1, CLMN, LYZL4, MOSPD3, PLPPR1, PAPPA, MATN4, NFIL3, MTMR7, ZNF677, IL36B, CASTOR1, ZNF208, NES,
REPS1, TJAP1, IFT27, SIX6, GAB4, ANTKMT, CCDC60, PTPN1, TMTC3, HMGCS2, ASAP1, ZNF19, CD68, CSF3R, FMO3, PSG8, C6, CFAP95, DCLK2, SCAF11, FEM1B, ANKRD35, SLC28A2, DDR2, ACO1,
DHRS12, HAT1, SNX24, SLC25A15, TRIQK, GPR6, AKT1, MOSPD1, KLF8, CNTD1, CHRNB3, SDCBP, ERGIC2, ITGA8, CD200R1L, FBN1, CD38, SKAP2, SRCIN1, CFAP44, DYNC2H1, CHP2, ZNF318, LPAR3, APBB1IP,
RAPGEF5, PRR23A, SPATA7, TSPAN12, HEATR6, CD180, HRNR, TBC1D23, CFDP1, CLDND1, TBX1, PTP4A1, SOSTDC1, CNNM4, DEFB121, PTTG1IP, LRRC19, SPEF2, WWP1, SLC35G2, ADCY10, MAPKAP1, FZR1, CD36, NOX4,
PPT2, CMTM7, ARHGEF2, ADH5, BHLHE22, ARHGAP8, NREP, PNP, EXTL2, ZNF219, EEF1AKMT2, PIWIL4, HSD3B2, RIT2, ENTPD8, PTPRS, CX3CR1, IFT57, LMBRD2, MAPK14, NEMP2, MACF1, TOMM6, P4HA1, LRRC63,
DORIP1, PRR16, APOBEC3H, RAI14, ZNF440, TCHHL1, ADAT1, GNG12, KDM4A, NCR2, STXBP5L, COL5A1, IKZF4, COMT, NPR2, TMT1A, PRG3, WIF1, CHIA, ATP11B, FAAH, CDH2, CCDC80, TGFBR3, ZNF292,
GON4L, PCDHA12, SOCS1, RANBP17, DSG4, PDE9A, ATOH8, HMCN1, RBPJL, PRPH2, GOSR1, SLAMF8, AADAT, DKK3, MCTS1, ADAD2, SMO, BEND4, THBS3, TMC3, KLF11, TRAPPC13, ATF6, GPA33, CASK,
SPATA31F1, HEMGN, CCDC47, GPR149, PDZK1IP1, ARL14EPL, PRKCH, SEMA4B, HYCC1, ACVR2A, LIX1L, SSTR3, LAMTOR1, NEUROG3, ZNF33B, GSTM5, ARB2A, SGIP1, SDC4, SPATA9, JRKL, MS4A2, CYSLTR1, SOCS3, NPR1,
MICAL1, TEX44, DNAJC10, CFAP221, SLMAP, ASPDH, DUSP16, TDP2, SLFN5, UNC13B, TRIM31, MNS1, FGFR1OP2, GSK3B, RNASE10, ERI1, TRMT2A, ALMS1, ADGRL2, PNPO, SLC35G1, HOXC4, DCAF8L2, MEP1A, DNAAF6,
PAX1, LNP1, CCDC85A, CPB1, PIK3R3, NFE2L2, VWA3B, PCDHGA5, KY, IGSF9, SMCO4, HSD3B1, HOXC13, ADRA1D, N4BP3, SMIM14, ASH2L, S100A9, EBAG9, CYFIP1, CACNA2D2, CCK, RARB, AMZ2, PGM2L1,
CLVS1, PDZD9, PRKAG1, MC2R, BCAR1, PDC, ENTREP1, SHISA6, FAM184B, EZH1, TC2N, RPH3A, ZNF444, ZNF471, LYVE1, KXD1, LGSN, VKORC1, ASB15, DDX43, CDX1, ENPP3, ADAMTS17, DCAF6, PCDHA2,
KPNA6, NPHP1, CBLL1, PIKFYVE, TMEM256, EFNA2, BAG2, SLC39A2, CDC25B, CTSC, KLRC2, LCMT2, TMEM220, IRX6, RAB11FIP5, LGALS9, NRXN1, ASCC1, ZNF350, CLIP3, RDM1, PPARGC1A, PIM1, ALG5, ABCC11,
PDZD4, MATR3, ETV3, INPP5B, BTN3A3, ZNF404, PARP11, FAM222B, MANEAL, CNTN1, HNF1B, DRAM1, SEMA6B, CPM, KRT72, NPAS3, ZNF654, KERA, DUSP23, PCDHB2, OOEP, ATP2B2, SNAP25, SPMIP5, ATOSA,
ATAD5, CACNB1, PNLIPRP1, PANK2, PAIP2B, PCDHB10, KIF6, OSTF1, REEP2, RAB11FIP4, ADGRG3, LMOD2, CEP97, HLA-A, IQCB1, PHLDB2, ITGB3, DNAJC19, PICK1, RTKN2, TTLL5, MORC3, BHLHA9, ZNF506, CRACDL,
GGNBP2, COL28A1, SCN1A, ARL5C, STK39, AMT, ERCC6L, ARAP1, DGCR6, FNDC8, PKP4, HOXB4, SCN5A, FOSB, FLG, GJA5, STXBP2, NABP1, FCRL4, CITED4, TAF1L, PCDHB3, RYR3, KLK1, MMP28,
PCMTD1, SORCS2, OLFML1, RTL5, HOOK1, ASIC3, THEM5, CHRNB2, CD5, LCN15, AKAP8, SLC13A3, TMEM102, DEFB123, RFC1, ERAP2, L3MBTL1, TG, SYDE2, BOC, FADS2, SIM1, CCL16, TFF2, GABBR2,
C14orf119, PROS1, LTA4H, KCNH4, ZSCAN30, ACSL5, SLC30A7, AGER, TCERG1L, HSF4, CA10, CIMAP3, BSDC1, SEL1L3, TRPA1, MSL2, SLC26A4, ZNF615, CDC42EP5, FOXE3, GP1BB, NME5, EFHC1, MTERF2, PCDHGA9,
KCTD21, ADCY2, KTN1, RUFY1, BRPF3, POGLUT1, MYO1D, ENPP1, MTTP, HIBCH, MAGI1, AMY2A, JAM2, BRD3, CASQ2, ADAMTS3, TMEFF1, EPHX2, MKRN1, CLEC1B, AVPR1A, POLR3D, G6PC2, VAT1L, IMPA1,
ESR2, ABCD1, EEA1, MOCS2, PAQR8, IL31, NGF, KLHDC9, HCRT, CASR, DNAH14, PAN3, GRIK3, MIPOL1, GCAT, CNOT10, H3C11, KIF13B, C22orf15, SLC5A5, ACSBG1, MRTFB, CCDC178, FIG4, ZDHHC7,
CPT1B, ZC3H12C, FAIM, NFATC2IP, ANAPC13, GRXCR2, SV2C, ALAS2, ZNF532, SCUBE2, KLHL13, SLC25A35, CAPRIN2, PAK5, ZNF93, SLC35B4, FBN3, FUT4, CNOT7, GTSF1, CACNA2D1, CD93, SMCHD1, MPST, ALOXE3,
ANP32B, CCDC38, GBP4, TMEM185B, FAM171B, ARHGAP5, ODAD2, PDE4B, IFIT1, CPNE8, KLHL27, NR2C1, P2RY10, KLHL20, KCNJ9, PIGM, NELL2, S100G, PLEKHA8, PKNOX1, CBX1, RGCC, LIG1, GNA15, POF1B,
C1QL1, CNBD1, NIBAN3, KCNIP3, BEX4, ZNF780B, LBP, CSDE1, TAAR8, TLE2, ZMYM1, CEP70, MS4A13, PGC, ERCC6, TMEM273, IFI16, PAGE5, PCCB, PARPBP, SLC9C2, ZC2HC1A, GNS, LYG2, CIART,
PLAAT5, LIPF, GBX2, AKIP1, HAO2, EDN1, ARHGEF38, ALOX15B, H1-2, BPIFA1, TCHH, CC2D1A, ZNF800, KIF3C, PLXNA1, LCK, SLC14A2, DLGAP4, MYO1A, SEL1L, SLCO1B1, SCAF1, ZNF432, TBC1D8, PCDHB8,
GPR19, C12orf75, UNC45B, EFCAB6, TRPV6, DUSP19, POLD4, RFESD, BTBD3, CABCOCO1, ARPC2, ATRAID, CHRNA2, C1orf87, ZPBP, ITPRID1, SLITRK4, ZNF14, SORT1, CYP19A1, EIF2A, FBXO41, PTPN3, PRG4, SYCP1,
CDHR1, AGBL5, PARD6B, GLDN, IL17RA, OTUD4, KCNN1, BNIP3L, FGD3, CEACAM8, HNRNPA1L2, TMEM167A, GPR155, SPINK8, FIMP1, LRP1, VPS29, RAB1A, CD1B, DNAJC24, FAM91A1, GRK7, H4C16, PGAP6, APH1A,
TIGAR, PSG4, NOTCH1, SAMD13, CACNG2, HLA-C, SUSD2, CD59, ACAT1, CARD11, CCNDBP1, NSRP1, TBX5, ERAP1, UROC1, MCOLN2, TBC1D8B, TMEM232, HECTD3, ANKRD31, SAP130, FAAP20, TEX11, SLC39A1, RIOX2,
GAD1, AFP, HCK, RASL10B, TMEM147, CCT8L2, ALS2CL, ZNF358, PDE1A, NACA2, H4C13, ENOSF1, MEAK7, CCDC93, CATSPERT, EXTL3, GPATCH2, TPRX1, FLAD1, ZNF280A, MEIOC, OTUD5, IL26, TRIM71, MUC1,
SLC32A1, GPAT2, IL1RAP, ANGPTL2, SOS1, NPFF, EDF1, CACNA1B, PRSS54, DPYSL5, EPCIP, SLC9A1, PRKG1, YBX3, PCDHGB3, SPINK4, UVRAG, ABCB4, CYP4F12, BDKRB1, IL31RA, ALG10, PFKFB1, GPR108, CDADC1,
SPTBN4, ADAMTSL3, SH2B1, CD40, DLG2, CCR5, ACAN, HERC3, PROB1, SACK1B, LRRC55, AQP2, LCORL, ZNF23, CTSS, H3C6, FSHR, GADD45G, BMP4, PVR, MIX23, USP25, PGGHG, SLC25A41, NFKBID,
CCL23, ELANE, KIF3A, RAB4B, ATP13A1, SCYL3, GPRASP1, ARL13B, VSTM5, RASAL3, KLK11, CSF1, EPS8, H4C8, RICTOR, TSPAN13, DNAH9, FUCA2, SLC25A18, CABS1, PARP3, RNF115, GOLM1, GBP6, RNF6,
HEATR9, TXNDC8, EPDR1, DSC1, MYO7A, NPY1R, DNAJC14, SBNO2, NOL4L, GSTA5, FAM13B, GP2, LYL1, UFC1, ADIPOQ, THOP1, AKNA, EIF2AK2, ADAM7, IFT88, MMP3, EPS8L3, DCK, RMND5B, TMEM182,
HEYL, TRMT10A, APH1B, RD3L, MSR1, CTSV, C7, RND1, SLC4A10, CNTNAP2, PABPC1L, STKLD1, CNTNAP1, BPIFA3, BTRC, HTR3E, ZNF165, NCOA5, TAS2R46, TAF13, RBM43, PIGO, N4BP2L2, TMED5, RAB21,
ZNF175, GLT6D1, TMEM52, GGTLC1, LRRIQ4, PDE5A, NAGPA, DUXA, PREX1, SLC35B3, ABCD2, WWC2, CERS1, TIPARP, FAM135A, HDC, ARID5A, DOCK4, MYBPC1, GRIN2A, ARPP19, FGL2, CBY2, AFF3, MB21D2,
GAS2L2, SUSD5, ZNF701, PDILT, TJP2, ZNF420, MEST, ZNF347, PRRC2C, PCSK9, SNAPIN, INHBE, TXNDC9, ELMOD1, PTGIS, ZNF397, PIF1, SOWAHC, GRID2IP, SACK1D, FAM110B, LPAR6, TYW5, MTMR6, KLHL41,
PDCL, TGM4, ZNF136, PKN2, DECR1, SYT6, BMP1, EBF2, DRC11, HLA-DQB2, SIVA1, SLC38A6, FBXL20

Link: https://depmap.org/portal/cell_line/ACH-002189
